Organism: Caenorhabditis elegans
Source: Alliance of Genome Resources disease annotations
Evidence codes: IEA electronic annotation

Associated genes (1):
- vab-1 (Ephrin receptor 1): implicated via orthology, IEA based on EPHB4 (Hsa)

Disease: central conducting lymphatic anomaly
A lymphatic system disease that is characterized by dysfunction of the thoracic duct or cisterna chyli, leading to a retrograde flux of lymphatic fluid or abnormal drainage of lymphatic fluid and that has material basis in heterozygous mutation in the EPHB4 gene on chromosome 7q22.
Identifier: DOID:0081030
Synonyms: central conduction lymphatic anomaly; HFASD; LMPHM7; lymphatic malformation 7; nonimmune hydrops fetalis and/or atrial septal defect
Parent terms: is a hereditary lymphedema; is a autosomal dominant disease; is a atrial heart septal defect; is a Hydrops Fetalis
